# ZFP37 (ZFP37 zinc finger protein)

Organism: Homo sapiens
Source: ChIP-Atlas target genes
Method: ChIP-seq peaks within 1 kb of the transcription start site, averaged over public experiments; at most 1,000 genes are listed

Genes ranked by mean peak score (1000):
NPAS4, XKR7, IQSEC3, HTR5A, MTRNR2L2, CELSR3, PIK3C3, RAB37, GLRA1, RANBP3, L1CAM, STAT6, POLR2J3, CPLX2, MTRNR2L8, CASC3, CHGB, MAPK8IP2, KDM3A, WDR74, EPHA10, BARHL1, NUF2, STX16, PIK3R3,
ZNF790, PMVK, ITGB3BP, EFCAB7, MED23, RFC1, ZMPSTE24, LHFPL5, NME1-NME2, NME1, H4C15, H4C14, INTS2, MARCHF4, RBM28, SNAP25, USPL1, HMGB1, PSMD3, MTF2, SVOP, LRP6, NDUFS7, SLC39A3, CDK5RAP1,
SLC7A6OS, PRMT7, CYB5R4, MMP24, UNC80, ANKRD36C, RBBP5, SELENOT, AURKAIP1, H4C3, WTAP, SOD2, TMEM242, FRA10AC1, ZNF233, NPPB, TEFM, MRPS35, AATF, AP3S2, VWC2L, MRPL44, ZNF292, LEMD3, FAM227B,
DTWD1, SNRPB, RPL37, POLR3B, EIF2D, CDIP1, MYH7B, GSS, DSTYK, ANKRD36, GDAP1L1, CCDC107, SF3A3, INTS12, GSTCD, TIGD1, SST, PAXBP1, EIF4E2, ZBTB45, GTF2H2C_2, GMNN, REXO4, SRRM3, CCNL1,
AQP3, KATNA1, NOP16, HIGD2A, HDAC2, TRIP4, GTF2H2, STX18, UBE2Q1, NRSN1, SAMD4B, GRM1, WDR36, SPOP, SLC12A5, NUP62, IL4I1, ATF5, THNSL1, SLF2, RSRP1, GDAP1, SUPT7L, SLC4A1AP, ZNF829,
ZNF568, MRPS31, MNAT1, MTIF2, DDX1, WASHC2C, TPH2, DCP1A, PTPRN, LDHA, SRFBP1, RSPH3, NTSR2, ITFG2, DMAP1, PRDX1, NDUFA2, IK, ZSCAN30, PAFAH2, EIF2B3, MFF, KLHL20, CETN3, TUBGCP3,
DNAJB12, DCAF10, ZNF529, LAMTOR5, AARS2, PSMD8, NRL, GPR158, DPP8, SLC24A1, INTS14, NBPF1, TMEM181, BMS1, HPCA, TRDMT1, HEXA, ZNF461, TTI2, NUDT15, CCDC88A, MTHFD2, GCFC2, NID1, ANK1,
ZNF566, SUFU, ACTR1A, MRPL39, THUMPD3, NT5DC1, SYNCRIP, MARVELD2, MAN2C1, STMN3, AP3B2, PTPRS, CCDC59, BLOC1S2, VGF, MOB4, GTF2H2C, SMG8, RPL5, DUS3L, RBM34, HEMK2, MTO1, TOB2, PEX3,
ADAT2, RNF130, IKZF3, ANP32E, DTD2, CPNE4, ATXN7L2, ARHGAP19, SNRPD1, FITM2, NFE2L2, KLHL32, ZNF546, IPO4, CMTR2, USP37, TMEM41A, HES3, CNOT9, IFT38, TBC1D15, SIRT4, CRH, RPS4X, ZNF181,
TMEM222, CCDC97, HEXIM1, IFT56, NAGK, LRP2BP, CHGA, PEX39, ANKRD37, PCNA, TACO1, KLHL27, NOTCH2NLC, DCP1B, CPPED1, SLC25A21, LNPEP, ABCC6, ZSCAN22, ZNF571, ZNF540, ZNF391, SNUPN, LOC112694756, MYLIP,
VPS29, RAD9B, LTV1, RIOK1, CAGE1, CCAR2, GNAL, MRPL17, TTC21B, OGDHL, LARP1, DIABLO, WDR11, ECE1, MRPL3, MITD1, C10orf88, BRF2, USP30, LATS1, PLEKHM3, NOL7, DYNLT2, SLC3A2, ERMARD,
CNPY3, DNAJC6, TFPT, PRPF31, MRPL45, MRPL21, IGHMBP2, C17orf75, AAR2, TANK, SCAND1, ARFGEF2, UTP3, BAG6, ALG10B, SRSF7, HUS1, ALKBH3, NSA2, LRRC59, GFM2, TINF2, COA6, LRRC37A3, HECTD1,
THAP5, DNAJB9, ATG5, PPIP5K2, GIN1, DPY19L4, MEMO1, TOMM22, TMA16, RIMOC1, SAR1B, KCNK12, H4C8, ZNF383, TDRKH, NPRL2, CYB561D2, DDX18, UCHL5, RPS6, RO60, GORAB, EPM2A, DHDDS, CHRM4,
BLOC1S6, PDCD2L, MFAP3, FAM114A2, PSTK, GINS3, CCDC92B, ZNF165, RRP15, HINT3, NLE1, FUS, ZNF3, PGBD5, INO80C, E2F6, RPL38, NOL12, ABCA3, RPP21, BRWD1, ACYP2, TMX3, CCDC102B, SURF6,
RPL10A, RBM45, PRKAR1A, CLVS1, TXLNB, CZIB, NFYC, STAT3, NEURL2, CTSA, AK2, SSBP1, ZNF850, GOSR2, TSFM, NDUFS3, KLF11, KDM1A, KBTBD4, CEP295, AGGF1, SLC33A1, RAMAC, MRPL53, EXO1,
RBSN, PSMD9, HPD, TNPO3, SCAMP5, RPS7, NR1H2, CCNC, CALM2, NDUFAF1, ERAP1, DRC8, ZFYVE27, TMEM101, MCCC1, ASNS, SNAP47, LRFN2, JMJD4, SCGN, RPAP2, NANP, GLMN, CHRNB2, HBQ1,
GBA1, VPS13B, SAYSD1, ZNF780A, CNTRL, AKR1A1, SRSF3, SRSF1, ZNF425, ZNF398, WASHC4, WASHC2A, RMND5A, KCNH6, GTPBP3, EFCAB13, SCAPER, EIF2S2, ZNFX1, SLC30A5, ZNF780B, EVI5, WASF2, RBL1, SPDYE14,
SPDYE10, SMIM26, BRMS1L, TOR1AIP1, SLC25A16, CYP20A1, ZNF45, USP14, SNRPB2, NECAP2, ERICH6, TULP3, PMS2, AIMP2, CCT2, H4C2, DCLRE1C, NUP54, C5, ZCCHC24, MARCHF7, ZFP30, SCRT1, PSMC4, MRPS23,
CDKN2C, TTC1, PRRC2B, GOSR1, CITED2, RPL27, H4C4, ASCC3, PDE4C, TMEM106B, NCOA4, CHD1, PDE11A, HMGN3, GFM1, FAM133B, SLC2A12, RPS3A, EIF1, SLC35A3, EIF2AK3, AMACR, ZNF527, VPS25, TRIAP1,
ATOH7, NBN, KCNK1, ETV4, HEXIM2, FBXO22, ALDOA, TRMO, SEZ6L2, GID8, DIDO1, CATSPERG, ASPHD1, ODAD2, PYCR2, ASCC1, ANAPC16, ZNF567, UBE3B, SIRT5, NDUFB3, GTF2H4, HYCC2, CDC73, SMG7,
SEC14L1, KIAA1958, DCPS, CCDC90B, HSDL2-AS1, AGL, RPL37A, ZNG1E, ZC3H6, HMGCR, GPHRB, ADPGK, CLU, ARL14EP, MPI, ZNHIT6, CCN1, H2BC13, H2AC13, CWC25, XRN2, SCRT2, OPRM1, IMPDH2, GTF3C6,
EBAG9, ZNF793, B3GALNT2, COMMD2, SYNPO2, RPS15A, ZNF335, TAMM41, RHEBL1, PSME3, GLS2, DHRS4, ALG10, DHX40, PTP4A2, NRSN2, COX16, MCOLN1, CCNI, ZNF248, RPS26, MRPL40, HIRA, EIF1AD, C15orf61,
BANF1, AHI1, TOP3B, IFNAR1, CCDC91, SUMF1, MDM4, ZNF260, RPS3, SLC36A1, WSB1, CDC50A, TM2D1, NUCLEOLIN, MAPK1IP1L, KIAA1586, RBKS, PCID2, NUBP1, CUL5, CUL4A, BABAM2, GSTA4, PWP1, PMPCB,
H2AX, FUT4, CHEK1, TRIM15, DRG2, H3C15, H3C14, ETS2, TGOLN2, MSL2, ENDOV, VPS72, SREK1IP1, NACA, CWC27, THAP10, SLC25A53, LRRC49, FBXL17, ZCCHC7, UBOX5, FNTB, FASTKD5, ZNF382, NSG2,
TMBIM4, RGPD8, RGPD5, NUP133, KANSL3, HERC5, TRIM67, NDUFAF5, LSR, ESF1, DYRK4, CCDC77, UQCC6, TSHZ2, RPLP1, RNASEH1, HNRNPA0, ODC1, AGBL3, RAD50, NMNAT1, LZIC, FEM1B, EPHB1, DNAJC25-GNG10,
DNAJC25, COQ8A, ZBTB9, TNFRSF10D, RPL15, NOTCH2NLA, NKIRAS1, RRM2B, PIGL, NPM1, CACYBP, WDR70, NOTCH2, MBD1, ETNK1, ESCO1, AUNIP, NAGA, KCTD5, SLC44A1, PRR3, POLR3E, PIGF, GNL1, CRIPT,
NARS1, CISD1, ZNF573, UFL1, ZNF875, PKP4, EIF3CL, EIF3C, SKP1, PHIP, MRPL48, COMMD4, SLC30A6, H4C12, ATP5MF-PTCD1, ATP5MF, SGTA, LIFR, ATP5MC2, ALDH9A1, SMAP2, MICU1, KDM5C, DARS1, UBR2,
RUVBL1, PLS1, GTF3C3, FOXJ3, DEPDC1B, THOC3, TATDN3, PRMT5, NSL1, KMT2B, SOX8, RRN3, RABGGTA, POLR3G, POLR1H, MBLAC2, LMF1, DHX8, TTLL4, TRAF6, RAG1, CRBN, ZSWIM7, TTC19, METTL1,
EEF1AKMT3, CSE1L, CHMP7, MRPL27, LSG1, HSP90AB1, EME1, C19orf53, SCFD1, ERCC5, ZNF345, RNF14, LAMP1, GPR78, ATAD3A, ALG6, ACBD3, TUBA1B, POLG, C5orf15, TAB1, RAB5B, PGD, RABGAP1L, WDR62,
TMEM68, THAP8, TGS1, STXBP3, RTTN, GPR6, SNAPC5, MRPL38, HPS5, GTF2H1, RPS12, PITRM1, ELP3, DDX39B, TOX4, RAB2B, FER, ARHGAP28, IKZF5, CBR1, ACADSB, NAT10, MPHOSPH10, MCEE, HAGH,
FAHD1, EDC3, OTUD7B, ECI1, NUFIP2, CCDC174, ZSCAN25, UBE2D3, SPSB1, FAM13B, DNTTIP2, DNAJC9, NR1H3, ACP2, TDG, TCAIM, LTA4H, CRNKL1, CFAP61, BNIP1, RWDD1, PMS1, ORMDL1, MYO3A, LUC7L3,
SMIM13, HS3ST2, H2AC19, H2AC18, DDX41, CYB561D1, ZNF585A, TMEM230, TIMM22, LZTR1, PAF1, SLX9, DYNLT4, SYNJ1, SCAF11, HEATR5A, EPRS1, BTBD19, ZNF544, TNPO1, KMT2D, COG2, TUT1, RPS29, FTL,
COX18, SLC39A6, RBBP9, ZNF408, PRRG2, NOSIP, CCDC83, ARHGAP1, SLC1A3, C18orf21, STK4, DYRK1B, TDP2, TAF3, PGRMC2, EIF3K, ACOT13, NOC3L, KDM5A, IDH3B, SCYL3, HARS2, HARS1, H2BC26, H2AC25,
DNAH14, RPL17-C18orf32, RPL17, GPN2, GHITM, GDF5, TNFRSF21, SYS1, PAK4, LRFN3, FUCA2, CEP192, BTN3A2, REX1BD, PDE4A, NSUN5, HOXB13, ARHGEF7, ADAR, DIS3L2, CSTF1, AURKA, ARL6IP1, MRPS15, MAZ,
LUC7L2, TEX14, SUPT5H, RAD51C, DCAF11, SLC38A1, RNF227, PPIL1, MMADHC, MLLT1, KPTN, IGDCC4, ZKSCAN8, SLC35E2B, BAIAP2, EXD2, EXD1, CHP1, RPS19, RPL22L1, RCBTB2, PSMF1, GPHN, DPY19L3, CNIH3,
CEP350, ICE2, ZNF420, ZC3H11A, TYW3, RNF7, GTF2B, CRYZ, ZNF227, UBE2B, PDCD6IP, MRPL55, GJA10, CDKL3, ZNG1C, ZNF212, USP15, TCHP, SLC25A10, NGRN, ZER1, TFAM, SMPDL3A, RPS27L, STEAP1,
ATP7B, ALG11, VPS52, RPS18, MIA2, RSRC1, PPP3CA, LINGO1, IMPA2, DDX46, SNRPF, PRCC, PNP, NET1, MDP1, ERCC6L2, AP2B1, RIOK2, ATP23, SEZ6, RRP1B, RMND1, NOL6, HSF2BP, GABPB2,
DCPH1, APPBP2, AP2S1, ABCF1, WDR33, RANBP2, PEPD, IRAK1BP1, GPN1, CDK12, CCDC121, CBX1, TTC23L, S100A13, GTPBP8, FANCL, EPHX4, CHTOP, ZNF773, ZDHHC17, TSR1, TMEM248, SGSM2, SASS6, RBM42,
NFU1, DNAJC19, CERS6, CDKAL1, SLC25A36, SEM1, PHF8, COPS7A, GRPEL2, APC, UTP20, THOC1, SLC22A4, PPP1R3D, METTL2A, LSM8, GRM2, FAM217B, ASXL3, OSBPL8, SLC25A13, PNPT1, LGMN, RLIG1, ANGEL2,
ZKSCAN3, NOL11, MTR, MBTPS2, XTBD1, APMAP, TIMM21, RFC4, RAB11A, PTGFRN, MRPS18C, MINDY3, MED4, MARCHF3, HELQ, FBXO15, EIF3E, DLK2, TBL3, SLC35A1, RTEL1, RBM12, CPNE1, TRUB2, SLC39A11
